Organism: Homo sapiens
Source: DIANA-TarBase v9

Targets supported by HITS-CLIP (2):
COL4A1, ABHD4

Targets supported by PAR-CLIP (31):
- ATP2B3 (ATPase plasma membrane Ca2+ transporting 3)
- BIVM (basic, immunoglobulin-like variable motif containing)
- BLTP2 (bridge-like lipid transfer protein family member 2)
- CD63 (CD63 molecule)
- CSE1L (chromosome segregation 1 like)
- GBF1 (golgi brefeldin A resistant guanine nucleotide exchange factor 1)
- GREB1L (GREB1 like retinoic acid receptor coactivator)
- HECTD4 (HECT domain E3 ubiquitin protein ligase 4)
- IBTK (inhibitor of Bruton tyrosine kinase)
- IL10 (interleukin 10)
- KCTD13 (potassium channel tetramerization domain containing 13)
- LINC03040 (long independently transcribed non-coding RNA 3040)
- MEF2C (myocyte enhancer factor 2C)
- NHLRC1 (NHL repeat containing E3 ubiquitin protein ligase 1)
- NUTM2D (NUT family member 2D)
- OMP (olfactory marker protein)
- OSGIN2 (oxidative stress induced growth inhibitor family member 2)
- PAX5 (paired box 5)
- PIM2 (Pim-2 proto-oncogene, serine/threonine kinase)
- PIP4K2A (phosphatidylinositol-5-phosphate 4-kinase type 2 alpha)
- PRKAB2 (protein kinase AMP-activated non-catalytic subunit beta 2)
- PXMP4 (peroxisomal membrane protein 4)
- RORA (RAR related orphan receptor A)
- RTL6 (retrotransposon Gag like 6)
- SCLY (selenocysteine lyase)
- STAT5B (signal transducer and activator of transcription 5B)
- THAP11 (THAP domain containing 11)
- TMCC1 (transmembrane and coiled-coil domain family 1)
- TRAM2 (translocation associated membrane protein 2)
- WARS1 (tryptophanyl-tRNA synthetase 1)
- ZNF451 (zinc finger protein 451)

microRNA: hsa-miR-874-5p
